Gene set: Ras signaling pathway
Species: Homo sapiens
Database: Enrichr library BioPlanet 2019
Set type: genes taking part in a curated pathway
Resource: https://tripod.nih.gov/bioplanet/

Genes (26):
- BCL2L1 (BCL2 like 1)
- RAF1 (Raf-1 proto-oncogene, serine/threonine kinase)
- NFKB1 (nuclear factor kappa B subunit 1)
- CASP9 (caspase 9)
- RELA (RELA proto-oncogene, NF-kB subunit)
- RAC1 (Rac family small GTPase 1)
- PIK3R1 (phosphoinositide-3-kinase regulatory subunit 1)
- VAV1 (vav guanine nucleotide exchange factor 1)
- PIK3CA (phosphatidylinositol-4,5-bisphosphate 3-kinase catalytic subunit alpha)
- HRAS (HRas proto-oncogene, GTPase)
- ELK1 (ETS transcription factor ELK1)
- CHUK (component of inhibitor of nuclear factor kappa B kinase complex)
- CDC42 (cell division cycle 42)
- RALBP1 (ralA binding protein 1)
- RALA (RAS like proto-oncogene A)
- AKT1 (AKT serine/threonine kinase 1)
- PDPK1 (3-phosphoinositide dependent protein kinase 1)
- RALGDS (ral guanine nucleotide dissociation stimulator)
- PLD1 (phospholipase D1)
- BAD (BCL2 associated agonist of cell death)
- RHOA (ras homolog family member A)
- FOXO4 (forkhead box O4)
- MAP2K1 (mitogen-activated protein kinase kinase 1)
- SOS1 (SOS Ras/Rac guanine nucleotide exchange factor 1)
- MAPK3 (mitogen-activated protein kinase 3)
- PIK3CG (phosphatidylinositol-4,5-bisphosphate 3-kinase catalytic subunit gamma)
